Gene set: ECONAZOLE NITRATE
Species: Homo sapiens
Database: Harmonizome dataset DGIdb Drug Targets 2026
Link: https://dgidb.org/results?searchType=drug&searchTerms=ECONAZOLE NITRATE
Set type: drug
Association: protein-drug associations by data aggregation and curation
Measurement: association by data aggregation

Genes (14):
CYP8B1, TRPV5, TRPM2, NPY1R, NPY2R, HSP90AA1, MAPK1, ATXN2, BAZ2B, KCNH2, TP53, VDR, CYP3A4, AR
